Organism: Homo sapiens
Source: miEAA, GO Annotations indirect mature

microRNAs (411):
hsa-let-7b-5p, hsa-miR-1-3p, hsa-miR-1-5p, hsa-miR-100-3p, hsa-miR-101-3p, hsa-miR-101-5p, hsa-miR-105-5p, hsa-miR-106a-5p, hsa-miR-106b-5p, hsa-miR-107, hsa-miR-1180-5p, hsa-miR-1207-5p, hsa-miR-1227-3p, hsa-miR-122b-5p, hsa-miR-1237-5p, hsa-miR-124-3p, hsa-miR-1247-5p, hsa-miR-1252-3p, hsa-miR-1252-5p, hsa-miR-125a-3p, hsa-miR-125a-5p, hsa-miR-125b-5p, hsa-miR-126-3p, hsa-miR-126-5p, hsa-miR-1277-5p,
hsa-miR-1279, hsa-miR-128-3p, hsa-miR-1285-3p, hsa-miR-129-5p, hsa-miR-1293, hsa-miR-1295b-5p, hsa-miR-130b-3p, hsa-miR-1321, hsa-miR-1323, hsa-miR-133a-3p, hsa-miR-133a-5p, hsa-miR-134-5p, hsa-miR-136-5p, hsa-miR-138-5p, hsa-miR-140-3p, hsa-miR-140-5p, hsa-miR-141-3p, hsa-miR-141-5p, hsa-miR-144-3p, hsa-miR-145-5p, hsa-miR-1468-3p, hsa-miR-146a-3p, hsa-miR-146b-5p, hsa-miR-147a, hsa-miR-148b-3p,
hsa-miR-149-5p, hsa-miR-150-5p, hsa-miR-153-3p, hsa-miR-15a-5p, hsa-miR-15b-5p, hsa-miR-16-1-3p, hsa-miR-16-5p, hsa-miR-17-5p, hsa-miR-181a-5p, hsa-miR-185-5p, hsa-miR-186-5p, hsa-miR-188-3p, hsa-miR-190a-3p, hsa-miR-1912-3p, hsa-miR-192-3p, hsa-miR-192-5p, hsa-miR-193b-3p, hsa-miR-195-5p, hsa-miR-196a-3p, hsa-miR-198, hsa-miR-199a-3p, hsa-miR-199a-5p, hsa-miR-199b-5p, hsa-miR-19a-3p, hsa-miR-19b-3p,
hsa-miR-200a-3p, hsa-miR-200b-3p, hsa-miR-200c-3p, hsa-miR-203a-3p, hsa-miR-204-5p, hsa-miR-205-3p, hsa-miR-205-5p, hsa-miR-206, hsa-miR-20a-3p, hsa-miR-20a-5p, hsa-miR-20b-5p, hsa-miR-21-5p, hsa-miR-2116-5p, hsa-miR-2117, hsa-miR-215-5p, hsa-miR-218-5p, hsa-miR-22-5p, hsa-miR-2277-5p, hsa-miR-2682-3p, hsa-miR-26b-5p, hsa-miR-296-5p, hsa-miR-297, hsa-miR-299-3p, hsa-miR-29a-3p, hsa-miR-29b-3p,
hsa-miR-29c-3p, hsa-miR-301a-5p, hsa-miR-301b-5p, hsa-miR-302b-5p, hsa-miR-302c-5p, hsa-miR-302d-3p, hsa-miR-302d-5p, hsa-miR-3064-5p, hsa-miR-30a-5p, hsa-miR-30b-5p, hsa-miR-30c-5p, hsa-miR-30d-5p, hsa-miR-30e-5p, hsa-miR-3124-3p, hsa-miR-3126-5p, hsa-miR-3129-3p, hsa-miR-3148, hsa-miR-3151-3p, hsa-miR-3152-5p, hsa-miR-3156-3p, hsa-miR-3163, hsa-miR-3184-5p, hsa-miR-3187-5p, hsa-miR-3194-3p, hsa-miR-3200-5p,
hsa-miR-320a-3p, hsa-miR-324-3p, hsa-miR-324-5p, hsa-miR-326, hsa-miR-329-3p, hsa-miR-330-3p, hsa-miR-331-3p, hsa-miR-335-5p, hsa-miR-338-3p, hsa-miR-338-5p, hsa-miR-33a-3p, hsa-miR-33a-5p, hsa-miR-33b-5p, hsa-miR-345-3p, hsa-miR-345-5p, hsa-miR-34a-5p, hsa-miR-34b-3p, hsa-miR-3606-3p, hsa-miR-361-5p, hsa-miR-3613-3p, hsa-miR-362-3p, hsa-miR-362-5p, hsa-miR-363-5p, hsa-miR-3646, hsa-miR-365a-3p,
hsa-miR-365b-3p, hsa-miR-3662, hsa-miR-3667-3p, hsa-miR-3680-3p, hsa-miR-3681-5p, hsa-miR-369-3p, hsa-miR-3714, hsa-miR-372-3p, hsa-miR-373-3p, hsa-miR-374a-5p, hsa-miR-374b-3p, hsa-miR-374b-5p, hsa-miR-378a-3p, hsa-miR-383-5p, hsa-miR-3910, hsa-miR-3912-5p, hsa-miR-3921, hsa-miR-3924, hsa-miR-3940-5p, hsa-miR-3941, hsa-miR-3942-3p, hsa-miR-409-3p, hsa-miR-410-3p, hsa-miR-423-3p, hsa-miR-423-5p,
hsa-miR-424-5p, hsa-miR-4252, hsa-miR-4255, hsa-miR-4263, hsa-miR-4270, hsa-miR-4273, hsa-miR-4279, hsa-miR-4282, hsa-miR-429, hsa-miR-4301, hsa-miR-4304, hsa-miR-4307, hsa-miR-4319, hsa-miR-432-3p, hsa-miR-4423-5p, hsa-miR-4441, hsa-miR-4446-5p, hsa-miR-4460, hsa-miR-448, hsa-miR-4482-3p, hsa-miR-4483, hsa-miR-4488, hsa-miR-4497, hsa-miR-4499, hsa-miR-4507,
hsa-miR-450b-5p, hsa-miR-451b, hsa-miR-4524a-5p, hsa-miR-4524b-5p, hsa-miR-4641, hsa-miR-4645-5p, hsa-miR-4649-5p, hsa-miR-4653-3p, hsa-miR-4653-5p, hsa-miR-466, hsa-miR-4668-3p, hsa-miR-4670-3p, hsa-miR-4672, hsa-miR-4673, hsa-miR-4677-5p, hsa-miR-4688, hsa-miR-4691-5p, hsa-miR-4695-3p, hsa-miR-4697-5p, hsa-miR-4719, hsa-miR-4724-5p, hsa-miR-4727-3p, hsa-miR-4732-3p, hsa-miR-4735-5p, hsa-miR-4739,
hsa-miR-4755-5p, hsa-miR-4756-5p, hsa-miR-4763-3p, hsa-miR-4766-5p, hsa-miR-4789-3p, hsa-miR-4789-5p, hsa-miR-4793-3p, hsa-miR-4793-5p, hsa-miR-4794, hsa-miR-486-3p, hsa-miR-495-3p, hsa-miR-496, hsa-miR-497-5p, hsa-miR-499b-5p, hsa-miR-5006-3p, hsa-miR-500b-5p, hsa-miR-501-5p, hsa-miR-5011-5p, hsa-miR-503-5p, hsa-miR-504-5p, hsa-miR-506-3p, hsa-miR-507, hsa-miR-508-5p, hsa-miR-5090, hsa-miR-511-5p,
hsa-miR-513a-3p, hsa-miR-513c-3p, hsa-miR-514a-3p, hsa-miR-514b-3p, hsa-miR-515-5p, hsa-miR-5189-5p, hsa-miR-5193, hsa-miR-5196-3p, hsa-miR-519e-5p, hsa-miR-520g-3p, hsa-miR-520h, hsa-miR-524-5p, hsa-miR-548a-5p, hsa-miR-548aa, hsa-miR-548ab, hsa-miR-548ac, hsa-miR-548ad-5p, hsa-miR-548ae-3p, hsa-miR-548ae-5p, hsa-miR-548ah-3p, hsa-miR-548aj-3p, hsa-miR-548aj-5p, hsa-miR-548ak, hsa-miR-548am-3p, hsa-miR-548am-5p,
hsa-miR-548an, hsa-miR-548ap-3p, hsa-miR-548ap-5p, hsa-miR-548aq-3p, hsa-miR-548aq-5p, hsa-miR-548ar-5p, hsa-miR-548as-5p, hsa-miR-548au-5p, hsa-miR-548aw, hsa-miR-548ay-5p, hsa-miR-548az-5p, hsa-miR-548b-5p, hsa-miR-548bb-3p, hsa-miR-548bb-5p, hsa-miR-548c-3p, hsa-miR-548c-5p, hsa-miR-548d-3p, hsa-miR-548d-5p, hsa-miR-548e-5p, hsa-miR-548f-5p, hsa-miR-548g-5p, hsa-miR-548h-3p, hsa-miR-548h-5p, hsa-miR-548i, hsa-miR-548j-3p,
hsa-miR-548j-5p, hsa-miR-548n, hsa-miR-548o-3p, hsa-miR-548o-5p, hsa-miR-548t-3p, hsa-miR-548t-5p, hsa-miR-548w, hsa-miR-548x-3p, hsa-miR-548x-5p, hsa-miR-548y, hsa-miR-548z, hsa-miR-552-5p, hsa-miR-557, hsa-miR-5583-5p, hsa-miR-5586-3p, hsa-miR-559, hsa-miR-567, hsa-miR-568, hsa-miR-5682, hsa-miR-5688, hsa-miR-5691, hsa-miR-5692a, hsa-miR-5692b, hsa-miR-5692c, hsa-miR-5694,
hsa-miR-570-3p, hsa-miR-576-5p, hsa-miR-580-5p, hsa-miR-582-5p, hsa-miR-592, hsa-miR-598-5p, hsa-miR-603, hsa-miR-605-5p, hsa-miR-612, hsa-miR-615-3p, hsa-miR-623, hsa-miR-629-5p, hsa-miR-646, hsa-miR-6504-3p, hsa-miR-6504-5p, hsa-miR-6512-3p, hsa-miR-6514-5p, hsa-miR-656-5p, hsa-miR-660-3p, hsa-miR-661, hsa-miR-664a-5p, hsa-miR-670-5p, hsa-miR-6720-5p, hsa-miR-6721-5p, hsa-miR-6728-3p,
hsa-miR-6729-5p, hsa-miR-6734-3p, hsa-miR-6739-3p, hsa-miR-6740-3p, hsa-miR-6740-5p, hsa-miR-6743-5p, hsa-miR-6745, hsa-miR-6748-5p, hsa-miR-6754-5p, hsa-miR-6756-5p, hsa-miR-6759-5p, hsa-miR-6766-5p, hsa-miR-6769a-5p, hsa-miR-6769b-5p, hsa-miR-6771-3p, hsa-miR-6775-5p, hsa-miR-6781-3p, hsa-miR-6787-3p, hsa-miR-6792-3p, hsa-miR-6793-5p, hsa-miR-6805-3p, hsa-miR-6805-5p, hsa-miR-6817-3p, hsa-miR-6832-3p, hsa-miR-6836-3p,
hsa-miR-6838-5p, hsa-miR-6839-3p, hsa-miR-6849-3p, hsa-miR-6849-5p, hsa-miR-6860, hsa-miR-6869-5p, hsa-miR-6870-3p, hsa-miR-6871-3p, hsa-miR-6873-3p, hsa-miR-6873-5p, hsa-miR-6875-5p, hsa-miR-6884-3p, hsa-miR-7-1-3p, hsa-miR-7-2-3p, hsa-miR-7-5p, hsa-miR-7106-5p, hsa-miR-7110-3p, hsa-miR-7114-3p, hsa-miR-7156-5p, hsa-miR-7159-3p, hsa-miR-718, hsa-miR-744-5p, hsa-miR-766-3p, hsa-miR-766-5p, hsa-miR-7703,
hsa-miR-7849-3p, hsa-miR-8066, hsa-miR-8068, hsa-miR-8485, hsa-miR-885-5p, hsa-miR-9-5p, hsa-miR-93-5p, hsa-miR-939-3p, hsa-miR-942-3p, hsa-miR-95-5p, hsa-miR-96-5p

microRNA set: positive regulation of branching involved in ureteric bud morphogenesis (GO:0090190)
